Organism: Rattus norvegicus
Source: Rat Genome Database disease ontology annotations
Evidence codes: ISO sequence orthology

Genes annotated directly (1):
- Tbc1d24 (TBC1 domain family, member 24): ISO from OMIM; ISO from ClinVar PMID:23526554

Disease: autosomal dominant nonsyndromic deafness 65
An autosomal dominant nonsyndromic deafness that has material basis in mutation in the TBC1D24 gene on chromosome 16p13.
Identifier: DOID:0110586
Synonyms: AUTOSOMAL DOMINANT NONSYNDROMIC HEARING LOSS 65
Parent terms: is a autosomal dominant nonsyndromic deafness; is a Deafness
